benzene-containing compound metabolic process
Saccharomyces cerevisiae S288C, Gene Ontology annotations

The chemical reactions and pathways involving benzene, C6H6, a volatile, very inflammable liquid, contained in the naphtha produced by the destructive distillation of coal, from which it is separated by fractional distillation, or any of its derivatives.

Identifier: GO:0042537
Synonyms: benzene and derivative metabolic process; benzene and derivative metabolism; benzene-containing compound metabolism
Parent terms: is a metabolic process
Child terms with annotated genes: 4-aminobenzoate biosynthetic process (1); cinnamic acid metabolic process (2); phenylacetate catabolic process (1); 3,4-dihydroxybenzoate metabolic process (1)
Aspect: biological process
Evidence codes: IEA electronic annotation

Genes annotated directly (1):
- FDC1 (putative phenylacrylic acid decarboxylase FDC1): involved in, IEA

Further genes annotated to more specific terms (4):
ABZ1, PAD1, POT1, YER010C
